Organism: Homo sapiens
Source: Enrichr library DisGeNET
Set type: genes associated with a disease
Resource: https://www.disgenet.org

Genes (38):
ACP3, ADM, ASAP1, ASAP2, B2M, BMP7, CAT, CCL5, CFI, COX8A, CRP, CXCL8, CYB5A, EMP1, IL3, IRF3, MMP9, MRPS30, MTPAP, NPHS1, PAPOLA, PAPOLG, PDAP1, PIM1, PRADC1,
PROZ, RBMS2, REG3A, REG3G, RNASE7, SERPINB2, SERPINE1, SFTPD, TIMP1, TLR1, TLR5, TUSC2, XDH

Set: Pyelonephritis
